# hsa-miR-199a-5p

Organism: Homo sapiens
Source: Harmonizome dataset MiRTarBase microRNA Targets
Set type: microRNA
Association: target gene-microRNA associations from low-throughput or high-throughput microRNA targeting studies
Measurement: association by data aggregation

Genes (20):
- SULT1E1 (sulfotransferase family 1E member 1)
- DDR1 (discoidin domain receptor tyrosine kinase 1)
- EDN1 (endothelin 1)
- SMAD4 (SMAD family member 4)
- IKBKB (inhibitor of nuclear factor kappa B kinase subunit beta)
- SOX9 (SRY-box transcription factor 9)
- LIF (LIF interleukin 6 family cytokine)
- EZH2 (enhancer of zeste 2 polycomb repressive complex 2 subunit)
- SIRT1 (sirtuin 1)
- ERBB2 (erb-b2 receptor tyrosine kinase 2)
- UNG (uracil DNA glycosylase)
- MED6 (mediator complex subunit 6)
- SMARCA2 (SWI/SNF related BAF chromatin remodeling complex subunit ATPase 2)
- CAV1 (caveolin 1)
- ETS2 (ETS proto-oncogene 2, transcription factor)
- CCNL1 (cyclin L1)
- JUNB (JunB proto-oncogene, AP-1 transcription factor subunit)
- MAP3K11 (mitogen-activated protein kinase kinase kinase 11)
- GPR78 (G protein-coupled receptor 78)
- MECP2 (methyl-CpG binding protein 2)

Link: http://mirtarbase.mbc.nctu.edu.tw/php/detail.php?mirtid=MIRT006193
